# negative regulation of oxidative stress-induced intrinsic apoptotic signaling pathway

Organism: Canis lupus familiaris
Source: Gene Ontology annotations
Aspect: biological process
Evidence codes: IBA biological aspect of ancestor; IEA electronic annotation

Any process that stops, prevents or reduces the frequency, rate or extent of an oxidative stress-induced intrinsic apoptotic signaling pathway.

Genes annotated directly (1):
- NME5 (NME/NM23 family member 5): involved in, IBA; IEA

Genes annotated directly: involved in, IEA (5):
- BAG5 (BAG cochaperone 5)
- HSF4 (heat shock transcription factor 4)
- NFE2L2 (NFE2 like bZIP transcription factor 2)
- SOD2 (superoxide dismutase 2)
- MAPK7 (mitogen-activated protein kinase 7)

Further genes annotated to more specific terms (7):
FZD1, HIF1A, ATF4, CTNNB1, WNT1, PINK1, PRKN

Identifier: GO:1902176
Synonyms: down regulation of intrinsic apoptotic signaling pathway in response to oxidative stress; down-regulation of intrinsic apoptotic signaling pathway in response to oxidative stress; downregulation of intrinsic apoptotic signaling pathway in response to oxidative stress; negative regulation of intrinsic apoptotic signaling pathway in response to oxidative stress
Parent terms: is a regulation of oxidative stress-induced intrinsic apoptotic signaling pathway; is a negative regulation of intrinsic apoptotic signaling pathway
Regulates: negatively regulates intrinsic apoptotic signaling pathway in response to oxidative stress
Child terms with annotated genes: negative regulation of oxidative stress-induced neuron intrinsic apoptotic signaling pathway (7); negative regulation of intrinsic apoptotic signaling pathway in response to hydrogen peroxide (1)
